Organism: Homo sapiens
Source: miEAA, miRTarBase mature

microRNAs (23):
- hsa-miR-519c-3p
- hsa-miR-122-3p
- hsa-miR-6772-3p
- hsa-miR-889-3p
- hsa-miR-192-5p
- hsa-miR-193b-3p
- hsa-miR-4448
- hsa-miR-1247-3p
- hsa-miR-580-5p
- hsa-miR-4268
- hsa-miR-3616-5p
- hsa-miR-519b-3p
- hsa-miR-1976
- hsa-miR-3120-3p
- hsa-miR-6747-3p
- hsa-miR-4803
- hsa-miR-519a-3p
- hsa-miR-4722-3p
- hsa-miR-4795-5p
- hsa-miR-573
- hsa-miR-146a-5p
- hsa-miR-6727-3p
- hsa-miR-3908

microRNA set: FANCM
